mmu-miR-29b
Homo sapiens, miRecords validated targets

Validated targets (2):
- ARPC3 (actin related protein 2/3 complex subunit 3): PMID 21930776
- MCT1: PMID 21646425
